ZBTB20
Homo sapiens, Enrichr library Enrichr Submissions TF-Gene Coocurrence

Set type: genes that most often occur with a transcription factor in gene lists submitted by users
Resource: http://amp.pharm.mssm.edu/Enrichr

Genes (299):
ABCA1, ABLIM1, ADAMTS1, ADD3, AHNAK, AKAP12, AKAP13, ALCAM, ALDH1A1, ANGPT1, ANK1, ANK2, ANK3, ANKRD12, ANXA1, APP, ARID5B, ARRDC3, ATF3, ATP1B1, ATXN1, AURKB, AUTS2, B2M, BACH2,
BAZ2B, BBX, BCL6, BHLHE40, BMPR2, BTG1, BTG2, C3, CADM1, CADPS2, CALD1, CAMK2D, CAV1, CCN1, CCN2, CCND1, CCND2, CD44, CD9, CDH2, CDK6, CDKN1A, CEBPD, CELF2, CHD6,
CHD7, CHD9, CLU, COL1A1, COL1A2, COL3A1, COL4A1, COL4A2, COLEC11, CPEB4, CREBRF, CRIM1, CTDSP2, CXCL10, DAB2, DCN, DDIT4, DDR2, DHRS3, DLC1, DMD, DPYSL2, DPYSL3, DST, DUSP1,
DUSP6, EBF1, EGFR, EGR1, EMP1, EPAS1, EPHA4, ETS1, FAT1, FBN1, FBXO32, FGFR1, FLNB, FN1, FNDC3B, FOS, FOSL2, FOXN3, FOXO1, FOXO3, FOXP1, FRMD4A, FSTL1, FYN, GABARAPL1,
GBP2, GJA1, GLIS3, GPI, GSN, HDAC9, HECA, HHAT, HIPK2, HIVEP2, HOOK1, HOOK2, HTRA1, ID2, ID3, IGF1, IGF1R, IGFBP5, IGFBP7, IL6ST, IRS2, ITGA6, ITGB8, ITM2C, ITPR1,
ITPR2, JARID2, JMJD1C, JUN, KCNMA1, KLF12, KLF4, KLF6, KLF7, KLF9, KLHL24, KMT2C, LCOR, LGALS1, LIFR, LIMCH1, LPAR1, LPIN1, LPL, LPP, LRIG1, MACF1, MAFB, MALAT1, MAML2,
MAP1B, MAST4, MBNL1, MBNL2, MECOM, MEF2C, MEIS2, MGLL, MLF2, MRTFA, MSI2, MTSS1, MTUS1, MYLK, MYO10, NAV1, NAV2, NBEA, NCOA3, NCOR2, NDRG1, NDRG2, NEDD4L, NFAT5, NFIA,
NFIB, NFIC, NFIX, NFKBIA, NR2F2, NR3C1, NR3C2, NR4A1, NR4A2, NREP, NRIP1, NRP1, NRP2, NTRK2, PALLD, PAM, PBX1, PCDHB16, PDCD4, PDE4B, PDE4D, PDE4DIP, PDK4, PDLIM5, PDPK1,
PHLDA1, PIGU, PIK3R1, PLCB1, PLPP3, PLXDC2, PLXNA2, PMEPA1, PMP22, POLR1G, PPARGC1A, PRG2, PRKCA, PRKCE, PRKCSH, PRNP, PSD3, PTEN, PTP4A3, PTPRD, PTPRM, PXDN, RBMS3, RERE, RETREG1,
RGS2, RHOB, RIN2, ROBO1, RORA, RUNX1, RUNX1T1, SASH1, SAT1, SELENOP, SEMA5A, SERPINB8, SERPINE2, SESN3, SETBP1, SGK1, SH3PXD2A, SLC4A4, SMAD3, SMARCA2, SMIM29, SORBS1, SORBS2, SORL1, SOX4,
SOX5, SOX6, SOX9, SPARC, SPTBN1, SSPN, SULF2, SVIL, SYNE1, SYNE2, TCF4, TCF7L2, TEAD1, TGFB2, TGFBI, TGFBR2, TGFBR3, THBS1, TIMP2, TIMP3, TINAGL1, TNIK, TNRC6B, TNS1, TNS3,
TRAF3, TRIM2, TRIO, TRPS1, TSC22D1, TSC22D3, TTC28, TXNIP, UTRN, VCAN, VEGFA, VIM, VPS13C, WNK1, WSB1, ZBTB16, ZEB1, ZEB2, ZFHX3, ZFHX4, ZFP36, ZFP36L1, ZFP36L2, ZMIZ1
